high-density lipoprotein particle receptor activity
Mus musculus, Gene Ontology annotations

Combining with a high-density lipoprotein particle and delivering the high-density lipoprotein into the cell via endocytosis.

Identifier: GO:0070506
Synonyms: HDL receptor; high-density lipoprotein receptor activity
Parent terms: is a lipoprotein particle receptor activity
Aspect: molecular function
Evidence codes: IBA biological aspect of ancestor; IDA direct assay; IEA electronic annotation; ISO sequence orthology; ISS sequence or structural similarity

Genes annotated directly (2):
- Ildr1 (immunoglobulin-like domain containing receptor 1): enables, IDA PMID:23863714; IBA
- Scarb1 (scavenger receptor class B, member 1): enables, IEA; ISO; ISS PMID:9211901
